Organism: Homo sapiens
Source: ChEA3 tissue library, colon
Content: genes co-expressed with the factor in samples of this tissue

Co-expressed genes (300):
RNLS, GLYCTK, ZDHHC13, SIGIRR, TMPRSS4, FDX1, TMEM238L, TMEM42, TLDC2, GEMIN7, FAM174B, CISD1, PLSCR1, BTD, SPRYD7, SPIN2B, FRMD1, PNPLA7, RBM45, PIGG, FAM120AOS, MED4, MPC1, TNFSF10, DET1,
ASTE1, PRR34, DHRSX, LMBRD1, TMBIM1, SPDEF, OCEL1, DELE1, TRIM3, SLC26A6, IP6K2, ABHD13, RBKS, ABCC6P1, ARV1, AGK, RP11-599B13.6, FKBP1C, MICOS10, PIGBOS1, SDHAP1, RABL3, TATDN1, PLA2G10, WASL,
ATG5, AKAP7, ATP5IF1, DEGS2, SIK3, SP2, TRBV9, COX7B, RPS2P32, FHIP1B, KRT18P34, ATP6V1G1, CNKSR1, TMEM11, TIMM10B, PMS2P7, MED29, CD58, LACTB, PRRT3, NUDT12, SLC25A38, NDUFA12, DEDD, SOX30,
MON1B, MANSC1, IL10RB, CNOT11, LXN, PABPN1, ELMO3, RP11-1021N1.1, HMGN3, CIAPIN1, NUP62CL, BLNK, POLD4, UBE2L3, VPS37B, ZFP3, WDR48, RPH3AL, SMPDL3A, CYP39A1, HGH1, MRPS6, TANGO2, IFIH1, ZBTB45,
RAB19, C11orf52, BCL2L2-PABPN1, WDFY1, NCK1, FAM162A, ATP5PO, LAD1, CH17-270A2.2, ARMCX4, KRTCAP2, LAMTOR1, MTRES1, BCL2L10, TSG101, MARK2, ATP6V1E1, SLC45A3, PMS2P4, R3HCC1L, CASP9, GPR35, MGST2, BOLA2B, RAD52,
TMEM143, METTL25, TPM3P1, SLC16A5, SMIM22, GANC, ABI3, HCG4P7, RP11-43F13.1, BHLHE41, NOXO1, ING2, DECR2, CRBN, DPAGT1, VAMP8, ACTR3C, GJB7, CRB3, ZXDA, LNX1, RBM42, OSBPL2, MPZL3, ZNF155,
RP11-25H11.1, STAMBPL1, TEFM, VRK3, PLEKHB1, PRRG2, SSH3, ACOX3, CWC15, FAAH, RWDD3, RP11-347C12.1, SMIM11B, RNF5, FA2H, SLC25A5, COMMD5, FAM174C, AKR1C3, DYNLT2B, NDUFB2, TAPBPL, CD63, UBALD2, MAIP1,
ACBD3, TM9SF1, POU2AF3, HSD17B1, DNAJC17, SCEL, PEX16, SUGT1, ZNF767P, COX6B2, DHRS7B, IKBKB, OAF, GABARAP, TMEM69, EIF1, CIDECP1, SSBP2, TYROBP, RAB11B, SRPRA, PRMT7, TECR, POLR3GL, COX16,
ACOT8, HEATR3, MFSD8, RNF146, ZNRF2, BOLA2, POLE4, PDCL, C14orf93, DTNBP1, RAB7B, SFXN5, IGKV1-12, IL32, SERPINB8, OTUB1, SIRT7, GALT, PEX11B, RP4-613B23.5, RHBDL2, TAPBP, PEX14, HCG4B, KRT18P31,
ZSWIM4, RCE1, GPR160, RAB7A, ZNF69, LPAR5, ZNF226, DIP2C-AS1, XXBAC-BPG181M17.5, BLVRB, GAPDHP2, CKLF, TSPAN7, SLC25A53, SPTSSA, SCFD1, DPP3, TRMT2B, LEMD3, DNAJC19, CSTF1, LMAN2L, ATP5MG, ZNF254, PPWD1,
COMMD3-BMI1, IQSEC2, COA5, P2RY6, TAB1, WASH3P, PIP4P2, GOLGA5, CCDC159, NPNT, INHCAP, SENP8, CNGA1, ACTL10, FSAF1, PCTP, PCDH8P1, AUP1, COMMD7, AGMAT, NAAA, TMEM171, TREX1, CXCR3, MDP1,
PRXL2B, CHMP2B, PPP2R3C, AP3S2, CTD-2583A14.10, RAB40B, SERPINA6, ENTPD8, CALML4, TMEM126A, IGHMBP2, HIC1, DUSP28, RP11-40A7.2, RP11-220D10.1, DHRS7, ZNF691, STAM2, USP30, MIX23, MAP10, GSS, BFAR, PTGER2, PGAP2

Transcription factor: ZNF223 (zinc finger protein 223)
